Transcription factor: THAP10 (THAP domain containing 10)
Species: Homo sapiens
Database: DoRothEA, low-confidence levels D and E
Confidence scale: A (highest, curated) to E (lowest, predicted from motifs or co-expression)

Confidence E, positive mode of regulation (450):
NDUFC2, GFM2, TATDN3, KIAA1143, CX3CR1, PARG, TTI1, PIH1D2, ZBED8L, FOXRED2, LRIF1, USP27X, PXMP4, ARSK, FAM8A1, RPA2, CEP41, VMA22, RAD51C, MCM4, AASDHPPT, C5orf22, ACTR6, RMI1, COX11,
BRD3OS, GET1, FAM161B, VBP1, AFG1L, PPT1, CCDC43, CBX1, SNX2, FBXO8, ZSWIM1, GPN3, VTA1, SMIM20, CCNB1, ACADM, IFT22, PLPBP, TRIM23, DYNLL1, TRAM1L1, ARMC1, KBTBD7, SMC2, COIL,
VPS35, THOC7, THAP1, TSN, DIS3L, PSMG2, IFTAP, TMEM17, ZNF287, KBTBD6, BPNT1, ERLIN2, TTF1, TMEM128, PIGV, SIAE, FAM162A, ZNF501, MRPL44, LCLAT1, MRM2, UBQLN2, ARL6IP5, SIRT5, RAB4A,
KLHL7, ATL1, GLO1, FBXO3, TMEM59, ACBD5, GMPR2, NDUFA8, HYLS1, PIERCE2, MRPL30, PRUNE1, L2HGDH, MRPS14, MRPL18, SFR1, LAMTOR3, ELAC1, CCDC51, MRFAP1L1, STEEP1, ACOT13, CCDC121, NSL1, BTD,
ORC5, GLE1, SLC66A3, ALDH6A1, DHFR2, ALDH7A1, ERGIC3, GPAM, CENPBD1P, TOR1AIP1, TADA2B, B4GAT1, GOT2, SLC25A40, TOMM70, TIMM21, USP36, CDC23, RMND1, TMEM260, ZKSCAN5, SKA2, EIF4A1, TSFM, NTPCR,
CHCHD7, MMADHC, TRMT61B, ATPSCKMT, MANEA, CRIPT, PSMD10, RTN4IP1, RPA3, ELP4, CACYBP, SUCLA2, HSPA1L, TCAIM, COQ3, NNT, C2orf42, PHAX, SDHD, DBT, CKAP5, OARD1, ZBTB14, TSPYL1, NUDT7,
UBR7, LANCL1, MDH1, VWA8, TDP2, MZT1, CUL2, ZFP64, SRSF8, USP1, DNAJC19, TCAF1, MLH1, AGL, MRS2, FKBP3, LSM5, RWDD2B, FARS2, TMEM14A, MKKS, ATXN7L3B, ZNF174, RFC5, ENTPD4,
TRUB1, KAT14, GTF2E1, RNF20, CDC5L, ADH5, GTPBP8, EIF2AK2, IMPA1, NME5, KLHL12, SPA17, CCDC90B, EFCAB7, ERCC4, TERF1, DUSP19, MRPL35, ANXA7, JKAMP, DPH5, ZNF737, PRIMPOL, GCSH, TFCP2,
ACTR10, ZNF425, ENOPH1, CENPQ, LMAN2L, HACD3, EXTL2, FCF1, NEDD1, RPP30, MRPS23, GATB, MTNAP1, PRDX3, DYNC1LI1, MRPS27, CDKN2AIP, TSLIG3B, OSGEPL1, TIPIN, SACM1L, CHTF8, SNX6, RAD17, FAM217B,
WDCP, SYNJ2BP, PRIM1, NDUFB5, RGMB, ASH2L, RNF170, TMEM186, PARS2, TSPYL5, MAT2B, MBLAC2, NIF3L1, PIGC, NHLRC1, OSCP1, ATP5PB, LZTFL1, DCPH1, MMACHC, KBTBD3, NCOA4, RSRC1, QNG1, TYW3,
IRAK1BP1, THNSL1, FAM220A, MRPS35, ISCA2, LYRM2, ESD, COQ5, MRPL1, COMMD8, ETFBKMT, DNAI4, PPCS, REEP5, APOOL, FITM2, PTCD2, EXD2, CNOT7, MAGEF1, COX15, TTC1, ABRAXAS1, BPGM, XTBD1,
TM2D2, SNX3, VPS50, CFAP20, IFT70A, MED7, FTO, ARV1, IFT46, DRG1, LIAS, CASP8AP2, EBAG9, NDUFA5, PAIP2, VDAC3, LIN9, IFT70B, DCLRE1A, PUDP, GEMIN6, ASB8, TAF7, KBTBD4, VPS72,
EAPP, LACTB2, ARL1, NUDT6, ORC3, KRCC1, METTL15, SPRYD7, LMBRD2, PCMT1, MMUT, MAP9, NARS2, MSH2, ABHD10, C17orf75, OLA1, PCYOX1, YAE1, NFS1, ZBED3, NIPSNAP1, ZNHIT3, LYRM7, PEX3,
NKIRAS1, ATP6V1H, CETN2, RIDA, MRPS30, IPO11, DCK, PNPO, ISCA1, PPIL6, GSPT2, TCEAL8, TOGARAM1, RNF14, MRPS33, RNLS, NMNAT1, SENP8, ENPP5, YWHAQ, CEP20, MRPL19, TMEM242, NDUFAF1, FECH,
STRBP, UQCRC2, MBTPS2, ZNF619, EID1, TIMMDC1, PCBD1, FUNDC1, NKAP, PRKAG1, PPP2R3A, AGGF1, RPRD2, MRPS9, GTF2H5, FH, SMIM30, AQP11, ASF1A, LSM3, NIPAL3, VCF2, MTRES1, MAPDA, TXNL1,
GON7, WASHC3, ANAPC10, LEPROTL1, PPP1R8, PEX12, FAABTP, NBR1, KCTD18, PPID, RBM18, ZNF623, RIOK2, BCKDHB, KIFBP, PPP1R7, SUPT4H1, ZNF429, AP5M1, MOCS2, CETN3, BRCC3, ARL14EP, COPS4, GNPDA2,
KLHL9, HIBADH, CRNKL1, MRPS31, NAP1L2, METTL6, PANK1, ZNF214, SLC2A12, MRPS22, FAM50B, SDHAF4, DYNC1I2, KLHL27, ADO, AMZ2, ATPAF1, NUDT16, ATG4C, FANCF, EHHADH, NUDT12, NUP37, FAM229B, SCRN3,
MAP10, C1D, GIN1, COQ7, TRMT1L, BBS10, FXR1, LMBRD1, SCOC, MFF, OCIAD1, PIGK, MAGEE1, MACROH2A2, GPATCH11, PIGP, HPF1, ERMP1, CFAP263, PDSS2, GOLPH3L, ANKRD46, NSMCE3, WDR47, GPRASP3
